# OCI-LY7

Organism: Homo sapiens
Source: Harmonizome dataset COSMIC Cell Line Gene Mutation Profiles
Set type: cell line
Association: gene-cell line associations by mutation of gene in cell line
Measurement: gene mutation by data aggregation

Genes (279):
ABCC3, ABHD1, ABHD4, ACADVL, ACKR1, ACO1, ACSM1, ACSS3, ADAD2, ADAM33, ADAMTS19, ADAMTS3, ADCY2, ADGRL1, ADGRL2, AFF1, AGMAT, AKAP8, AKAP9, ALDH1A1, AMIGO1, APOA1, APOBR, ARAP1, ARID1A,
ARMC10, ASPM, ASXL3, ATP13A4, ATP13A5, BCL6, BCL7C, BLTP3B, CACNA1D, CACNA1H, CADPS, CAMSAP1, CARS1, CC2D1A, CCDC86, CCDC9, CCNP, CD244, CD40LG, CENPF, CEP76, CFAP184, CFAP52, CGB7, CHD7,
CHRDL1, COASY, CORO1C, CRHR2, CTNNA2, CTSW, CWC22, CYFIP2, CYP2E1, DDHD1, DDX1, DDX3X, DENND3, DGKB, DLC1, DNAH3, DNAH5, DNAH8, DNM1L, DOCK4, DOK7, DPYS, DQX1, ECPAS, EHD4,
ELL2, ELP1, EML6, EP300, ERBB4, ERMAP, F7, FAM13A, FAM3B, FAM86B2, FAR1, FASN, FASTK, FBXL17, FHOD3, FLG, FMN2, FTHL17, FTO, FUCA1, FUT6, G6PC2, GABRD, GABRR1, GJA1,
GNAI2, GNE, GP5, GPATCH3, GPR21, GPR61, GRIK2, GRM7, GTF3C1, H4C4, HACE1, HLA-C, HLA-DRB1, HNRNPM, HPSE2, HSCB, HSP90AA1, IDH1, IFIH1, IL21R, IQGAP1, IRAK3, ITPR1, KEAP1, KIAA0825,
KIAA1671, KIF18A, KIR2DS4, KLC2, KLHL18, KRT24, KRT83, KRTAP9-3, KTN1, LAMB4, LARP1, LCAT, LEO1, LINGO3, LOXL1, LRP2, LYNX1, MAP3K2, MCF2, MEMO1P1, METTL21C, METTL25B, MKRN1, MRPL53, MUC16,
MXRA7, MYO16, MYOM3, MYT1L, NAP1L3, NBAS, NCOA6, NFAT5, NFYB, NHP2, NKAIN1, NMUR2, NOL4, NOP56, NOS2, NPC1L1, NR1H4, NR2C1, NUP133, OR2A12, OR2F1, OR2M2, OR6C74, OSBPL3, OSGIN1,
PABPC1L, PALB2, PCDH11X, PCDH9, PCDHAC1, PCDHB10, PCDHGA9, PCGF5, PCK2, PCNT, PCNX1, PCSK5, PDE9A, PER3, PHC2, PKHD1L1, PLPPR2, POLE, POU6F2, PPAN, PPAN-P2RY11, PPARGC1B, PRAG1, PRKDC, PROM1,
PSG11, PSKH1, PSMC3, PTK2, PTPRF, PTPRJ, RAPGEF4, RBM10, RNF115, ROBO2, RPS23, SAFB2, SCN10A, SDR9C7, SEMA5A, SFPQ, SHROOM3, SIRPA, SLC12A7, SLC27A5, SLC47A1, SLC71A3P, SLC7A13, SLC8B1, SLC9A1,
SLCO1C1, SLITRK2, SMARCA4, SMARCC1, SNRNP200, SOX4, SP3, SPANXD, SRP14, SRSF4, STX12, STXBP5L, SUPT3H, SWT1, SYCP1, SYCP2, SYT10, TAS2R1, TBC1D22B, TBX18, TFDP3, TGFBR3, TIAM2, TIGD3, TLK1,
TNNI3K, TNS3, TP53, TPO, TRERF1, TRIM50, TRIOBP, TSPOAP1, TTLL7, TTN, TYRP1, UGT3A2, USP41P, VWA5A, WDR24, YEATS2, ZDHHC16, ZFAND1, ZFPM1, ZIM3, ZMYM1, ZNF160, ZNF257, ZNF468, ZNF541,
ZNF543, ZNF646, ZNF750, ZSCAN5DP
